Gene list: Pancreatic Intraepithelial Neoplasia
Species: Homo sapiens
Database: Harmonizome dataset DisGeNET Gene-Disease Associations
Link: https://www.disgenet.org/browser/0/1/0/C1301034
Set type: disease
Association: gene-disease associations curated from genetic association studies
Measurement: genetic association by data aggregation from genome-wide association and other genetic association studies

Genes (187):
CCND1, MYC, NSD1, ILK, CD47, HRAS, BIRC3, SQLE, MUC3A, CA9, IL6, ADAM17, PECAM1, MUC17, TRIM29, IFNG, CEACAM6, KLK10, CSF2, ST14, GSK3B, NCOA3, MUC1, MUC3B, AGR2,
BCL2, CDX2, KRT19, GCG, IL17A, LMO4, CTNND1, FASN, TGFA, IL6ST, ALPP, IAPP, PPP2R2A, HIF1A, S100PBP, EPAS1, MCAM, CLDN18, SOX9, ARG1, GABPA, ZEB1, LMO2, CTNNB1, CDH15,
UCN, EGFR, CUZD1, PRDM14, CEACAM1, FGF19, MUC4, IL13, AKR1B10, NPY, PCLAF, KCNJ16, PTGS2, ONECUT1, ATF6, NFE2L2, CCND3, SOX2, STK4, PHGDH, XBP1, KRT20, GLI1, HES1, HOXB6,
MRC1, SMARCA4, SMAD4, CXCL12, TLR9, NDRG2, UMPS, PIK3CD, LIAT1, MST1, CDKN2A, SPPL3, PIK3CB, ANXA10, FSCN1, LCN2, BRAF, FGFBP1, MAGT1, EPHA2, FGFR4, IER3, NES, CD44, IL1A,
PRSS1, KRAS, KLF5, CEMIP, BHLHA15, PEAK1, MUC6, SOCS1, CTSE, SLC12A9, MST1R, PIK3CG, CCKBR, KSR1, TNC, PDHX, KCNH2, FBXW7, MKI67, BGLAP, SNAI2, SIRT1, SNAI1, MUC5AC, SOCS3,
IMMP2L, HSPA5, ERBB2, DUSP6, CADM4, HOXB2, PTF1A, CX3CR1, KCNN4, INSIG2, CCK, COASY, TLR2, MMRN1, MUC13, MEIS1, ALPI, STAT3, PLAU, REG1A, PIK3CA, WNK2, NOTCH2, CHEK2, CADM1,
SPINK1, GATA6, CISH, IGF2BP2, SETD2, ALOX5, YBX1, FXYD3, BRCA2, YAP1, MTAP, KCNK1, IL2RG, ADM, SPARC, HMGA1, CFLAR, CX3CL1, REG1B, KLF4, TP53, CXCR4, TFF1, PENK, HHLA2,
ATM, CDH3, NOTCH1, ANXA2, GLP1R, NQO1, PDX1, PTGES, MSI2, SCT, PLAUR, CDKN1A
